BYSL (Homo sapiens): relations recorded in curated interaction databases

BYSL interacts with AATF (BioGRID) [PMID 31363146]; ABT1 (BioGRID) [PMID 35271311]; ADAT3 (BioGRID) [PMID 33961781]; AGO2 (BioGRID) [PMID 29395067]; AIMP2 (IntAct/BioGRID) [PMID 25416956]; AMOTL2 (IntAct/BioGRID) [PMID 32296183]; ANLN (BioGRID) [PMID 31586073]; APP (BioGRID) [PMID 21832049]; ATG16L1 (BioGRID) [PMID 30196744]; ATP5F1B (IntAct/BioGRID) [PMID 32296183]; ATXN3 (BioGRID) [PMID 30455355]; AURKB (IntAct/BioGRID) [PMID 32707033]; AXIN2 (IntAct/BioGRID) [PMID 32296183]; BEND7 (IntAct/BioGRID) [PMID 25416956, 32296183]; BFSP1 (IntAct/BioGRID) [PMID 32296183]; BHLHE40 (IntAct/BioGRID) [PMID 32296183]; BIRC3 (BioGRID) [PMID 30948266]; BMI1 (IntAct) [PMID 34316702]; BMX (IntAct/BioGRID) [PMID 31980649]; BSG (BioGRID) [PMID 34709727]; BUD23 (BioGRID) [PMID 35271311]; C1orf94 (IntAct/BioGRID) [PMID 25416956]; CAPN3 (IntAct) [PMID 32296183]; CASQ2 (IntAct) [PMID 32296183]; CAVIN4 (IntAct/BioGRID) [PMID 32296183].
BYSL interacts with CCDC102B (IntAct/BioGRID) [PMID 25416956, 32296183]; CCDC136 (IntAct/BioGRID) [PMID 25416956, 32296183]; CCDC33 (BioGRID) [PMID 25416956]; CCT2 (BioGRID) [PMID 35271311]; CCT4 (BioGRID) [PMID 35271311]; CCT5 (BioGRID) [PMID 35271311]; CCT6A (BioGRID) [PMID 35271311]; CCT8 (BioGRID) [PMID 35271311]; CDC23 (IntAct/BioGRID) [PMID 25416956]; CDCA7L (IntAct/BioGRID) [PMID 25416956]; CEP44 (IntAct/BioGRID) [PMID 25416956]; CEP57L1 (IntAct/BioGRID) [PMID 25416956]; CEP70 (IntAct/BioGRID) [PMID 25416956, 32296183]; CFTR (IntAct) [PMID 36012204]; CHCHD1 (BioGRID) [PMID 32877691]; CHD3 (BioGRID) [PMID 28977666]; CHD4 (BioGRID) [PMID 28977666]; CHMP4C (BioGRID) [PMID 31586073]; CIT (BioGRID) [PMID 31586073]; CLEC4D (BioGRID) [PMID 34709727]; COIL (IntAct/BioGRID/HPRD) [PMID 16713569, 25416956, 27107012, 32296183]; COPS5 (IntAct/BioGRID) [PMID 21145461]; CSNK1D (IntAct/BioGRID) [PMID 22939629, 32707033, 35271311]; CSNK1E (BioGRID) [PMID 22939629]; CSNK1G2 (IntAct/BioGRID) [PMID 32707033].
BYSL interacts with CSNK2A1 (BioGRID) [PMID 35271311]; CSNK2A2 (BioGRID) [PMID 35271311]; CTIF (BioGRID) [PMID 29395067]; CUL3 (BioGRID) [PMID 35563538]; DCAF4 (BioGRID) [PMID 37689310]; DCPS (BioGRID) [PMID 29478914]; DDRGK1 (BioGRID) [PMID 32807901]; DDX1 (BioGRID) [PMID 35271311]; DDX10 (IntAct/BioGRID) [PMID 26186194, 28514442, 35271311]; DDX17 (IntAct/BioGRID) [PMID 25416956, 32296183]; DDX18 (BioGRID) [PMID 26186194, 26344197]; DDX3X (BioGRID) [PMID 26344197]; DHPS (IntAct/BioGRID) [PMID 26186194, 28514442, 33961781]; DHX36 (IntAct/BioGRID) [PMID 26186194, 28514442, 33961781]; DHX37 (BioGRID) [PMID 35271311]; DIMT1 (BioGRID) [PMID 35271311]; DNAJC2 (BioGRID) [PMID 33957083]; DOCK8 (IntAct/BioGRID) [PMID 25416956]; DVL2 (IntAct/BioGRID) [PMID 27107012]; EAPP (IntAct/BioGRID) [PMID 32296183]; ECT2 (BioGRID) [PMID 31586073]; EFTUD2 (BioGRID) [PMID 28515276]; EIF4ENIF1 (BioGRID) [PMID 34133714]; EMD (IntAct/BioGRID) [PMID 25416956, 32296183]; EMG1 (BioGRID) [PMID 22939629].
BYSL interacts with EPS8 (IntAct/BioGRID) [PMID 25416956]; ERBB4 (IntAct/DIP/BioGRID) [PMID 17360433]; ESR1 (IntAct/BioGRID) [PMID 31527615]; ESR2 (BioGRID) [PMID 29509190]; FAM161A (IntAct) [PMID 30886144]; FAM228A (IntAct/BioGRID) [PMID 32296183]; FAM98A (BioGRID) [PMID 35271311]; FAM9B (IntAct/BioGRID) [PMID 25416956]; FAU (BioGRID) [PMID 22863883, 35271311]; FBL (IntAct/BioGRID) [PMID 26344197, 29568061, 34079125]; FCHO1 (IntAct/BioGRID) [PMID 32296183]; FTSJ3 (BioGRID) [PMID 24778252, 35271311]; FXR1 (IntAct/BioGRID) [PMID 32296183]; FXR2 (IntAct/BioGRID) [PMID 25416956, 32296183]; FZR1 (BioGRID) [PMID 33306668]; GAS8 (IntAct/BioGRID) [PMID 32296183]; GMCL1 (IntAct/BioGRID) [PMID 25416956, 27107012, 32296183]; GOLGA2 (IntAct/BioGRID) [PMID 25416956, 32296183]; GOLGA6L9 (IntAct/BioGRID) [PMID 32296183]; GRIPAP1 (IntAct/BioGRID) [PMID 32296183]; H2BC10 (BioGRID) [PMID 34079125]; H2BC4 (BioGRID) [PMID 34079125]; H2BC6 (BioGRID) [PMID 34079125]; H2BC7 (BioGRID) [PMID 34079125]; H2BC8 (BioGRID) [PMID 34079125].
BYSL interacts with HERC1 (BioGRID) [PMID 22863883]; HEXIM1 (BioGRID) [PMID 29845934]; HMBOX1 (IntAct/BioGRID) [PMID 25416956, 32296183]; HMG20A (IntAct) [PMID 32296183]; HNF4A (BIND) [PMID 14988562]; HOMEZ (BioGRID) [PMID 32296183]; HOOK2 (IntAct/BioGRID) [PMID 32296183]; HSF2BP (IntAct/BioGRID) [PMID 32296183]; IFI16 (BioGRID) [PMID 25693804]; IKZF1 (IntAct/BioGRID) [PMID 25416956, 32296183]; IKZF3 (IntAct/BioGRID) [PMID 32296183]; IPO11 (BioGRID) [PMID 29395067]; JRK (IntAct/BioGRID) [PMID 32296183]; JUN (IntAct) [PMID 25609649]; KATNAL1 (IntAct/BioGRID) [PMID 32296183]; KCMF1 (BioGRID) [PMID 22863883]; KIAA1328 (IntAct) [PMID 32296183]; KIF14 (BioGRID) [PMID 31586073]; KIF1B (BioGRID) [PMID 29395067]; KIFC3 (IntAct/BioGRID) [PMID 30886144, 32296183]; KLHL2 (IntAct/BioGRID) [PMID 32296183]; KLHL6 (IntAct/BioGRID) [PMID 32296183]; KRR1 (BioGRID) [PMID 26186194]; KRT18 (IntAct) [PMID 9560222]; KRT31 (IntAct/BioGRID) [PMID 25416956].
BYSL interacts with KRT40 (IntAct/BioGRID) [PMID 25416956, 32296183]; KRT8 (IntAct/BioGRID/HPRD) [PMID 9560222]; KRTAP10-3 (BioGRID) [PMID 25416956]; KRTAP10-5 (IntAct/BioGRID) [PMID 25416956]; KRTAP10-7 (IntAct/BioGRID) [PMID 25416956]; KRTAP4-2 (IntAct/BioGRID) [PMID 25416956]; L3MBTL3 (IntAct/BioGRID) [PMID 25416956, 32296183]; LARP7 (BioGRID) [PMID 26725010, 29845934]; LDOC1 (IntAct/BioGRID) [PMID 31515488, 32296183]; LHX3 (IntAct/BioGRID) [PMID 32296183]; LIN28A (IntAct/BioGRID) [PMID 24778252, 34816099]; LMBR1L (BioGRID) [PMID 31073040]; LMNA (BioGRID) [PMID 24623722]; LMO1 (IntAct/BioGRID) [PMID 32296183]; LMO2 (IntAct/BioGRID) [PMID 32296183]; LONRF1 (IntAct/BioGRID) [PMID 25416956, 32296183]; LRRK2 (IntAct/BioGRID) [PMID 31046837]; LTV1 (IntAct/BioGRID) [PMID 22863883, 25416956, 26186194, 28514442, 32296183, 33961781 and 1 more]; LZTS1 (IntAct/BioGRID) [PMID 32296183]; LZTS2 (IntAct/BioGRID) [PMID 25416956, 32296183]; MAFB (BioGRID) [PMID 31822558]; MAP3K14 (IntAct) [PMID 14743216]; MAST1 (IntAct/BioGRID) [PMID 32707033]; MB21D2 (IntAct/BioGRID) [PMID 32296183]; MCIDAS (IntAct/BioGRID) [PMID 32296183].
BYSL interacts with MEAF6 (IntAct) [PMID 32296183]; MEOX1 (IntAct/BioGRID) [PMID 32296183]; MEOX2 (BioGRID) [PMID 32296183]; MEPCE (BioGRID) [PMID 35271311]; MID1 (IntAct/BioGRID) [PMID 25416956, 31515488]; MID2 (IntAct/BioGRID) [PMID 25416956, 32296183]; MIPOL1 (IntAct/BioGRID) [PMID 25416956, 32296183]; MKRN1 (IntAct/BioGRID) [PMID 32296183]; MNDA (IntAct/BioGRID) [PMID 25665578]; MPHOSPH10 (IntAct) [PMID 32296183]; MRFAP1L1 (IntAct/BioGRID) [PMID 21516116, 25416956, 27107012, 32296183]; MRPS17 (BioGRID) [PMID 35271311]; MRPS18B (BioGRID) [PMID 35271311]; MRPS22 (BioGRID) [PMID 35271311]; MRPS26 (BioGRID) [PMID 35271311]; MRPS27 (BioGRID) [PMID 35271311]; MRPS34 (BioGRID) [PMID 35271311]; MSANTD4 (IntAct) [PMID 32296183]; MTUS2 (IntAct/BioGRID) [PMID 25416956, 32296183]; MYC (BioGRID) [PMID 29467282, 35013218, 36424410]; MYCN (BioGRID) [PMID 35013218]; NAP1L1 (BioGRID) [PMID 35271311]; NCL (BioGRID) [PMID 35271311]; NECAB2 (IntAct/BioGRID) [PMID 25416956, 32296183]; NF2 (IntAct/BioGRID) [PMID 32296183].
BYSL interacts with NFX1 (BioGRID) [PMID 31059266]; NOB1 (IntAct/BioGRID) [PMID 26186194, 26344197, 28514442, 33961781, 35271311]; NOC4L (IntAct/BioGRID) [PMID 26186194, 28514442, 33961781, 35271311]; NOP14 (IntAct/BioGRID) [PMID 26186194, 28514442, 33961781, 35271311]; NOP9 (IntAct/BioGRID) [PMID 26186194, 28514442, 33961781]; NPM1 (IntAct/BioGRID) [PMID 26496610]; NRP1 (BioGRID) [PMID 34709727]; NUP43 (BioGRID) [PMID 37689310]; NUPR1 (BioGRID) [PMID 32780723]; NXF1 (BioGRID) [PMID 29395067]; OBSL1 (BioGRID) [PMID 31343991]; OGT (BioGRID) [PMID 32994395]; OLIG3 (IntAct/BioGRID) [PMID 25416956]; OSBPL3 (IntAct/BioGRID) [PMID 32296183]; PAK4 (IntAct) [PMID 29100370]; PARN (IntAct/BioGRID) [PMID 26186194, 28514442, 33961781, 35271311]; PARP1 (BioGRID) [PMID 35013556]; PDE4DIP (IntAct/BioGRID) [PMID 25416956, 32296183]; PHB1 (BioGRID) [PMID 27025967]; PHC2 (IntAct/BioGRID) [PMID 21516116, 25416956]; PICK1 (IntAct/BioGRID) [PMID 32296183]; PIH1D1 (IntAct/BioGRID) [PMID 32296183]; PLEKHA4 (BioGRID) [PMID 31091453]; PLEKHG7 (IntAct/BioGRID) [PMID 32203420]; PNMA1 (IntAct/BioGRID) [PMID 25416956].
BYSL interacts with PNMA2 (IntAct/BioGRID) [PMID 25416956, 31515488, 32296183]; PNO1 (BioGRID) [PMID 22863883, 22939629, 26344197, 35271311]; POLR1C (BioGRID) [PMID 26344197]; PRICKLE1 (IntAct/BioGRID) [PMID 32296183]; PRKN (BioGRID) [PMID 35256949, 35509820]; PRMT1 (BioGRID) [PMID 34728620]; PSMC6 (IntAct/BioGRID) [PMID 32296183]; PTPN2 (BioGRID) [PMID 27432908]; PUS7 (BioGRID) [PMID 26344197]; PWP2 (BioGRID) [PMID 26344197]; PYHIN1 (BioGRID) [PMID 28077445]; PYM1 (BioGRID) [PMID 22863883]; RACGAP1 (IntAct/BioGRID) [PMID 32296183]; RACK1 (IntAct/BioGRID) [PMID 32296183, 35271311]; RALY (IntAct/BioGRID) [PMID 32296183]; RALYL (IntAct/BioGRID) [PMID 25416956]; RARA (BioGRID) [PMID 26496610]; RBAK (IntAct/BioGRID) [PMID 32296183]; RBM19 (IntAct/BioGRID) [PMID 26186194, 28514442, 33961781]; RBM39 (BioGRID) [PMID 35271311]; RC3H1 (BioGRID) [PMID 30209976]; RC3H2 (BioGRID) [PMID 30209976]; RECQL4 (BioGRID) [PMID 29229926]; REL (IntAct) [PMID 30886144]; RIOK1 (BioGRID) [PMID 21081503].
BYSL interacts with RIOK2 (BioGRID) [PMID 33961781, 35271311]; RIOK3 (BioGRID) [PMID 35271311]; RNF157 (BioGRID) [PMID 28655764]; RNF2 (BioGRID) [PMID 24457600]; RP9 (IntAct/BioGRID) [PMID 32296183]; RPL26L1 (IntAct/BioGRID) [PMID 26186194, 28514442]; RPS11 (BioGRID) [PMID 35271311]; RPS13 (BioGRID) [PMID 35271311]; RPS14 (BioGRID) [PMID 35271311]; RPS15 (BioGRID) [PMID 35271311]; RPS15A (BioGRID) [PMID 35271311]; RPS16 (BioGRID) [PMID 33961781, 35271311]; RPS17 (BioGRID) [PMID 35271311]; RPS18 (BioGRID) [PMID 35271311]; RPS19 (BioGRID) [PMID 33961781, 35271311]; RPS2 (BioGRID) [PMID 35271311]; RPS20 (BioGRID) [PMID 34079125, 35271311]; RPS21 (BioGRID) [PMID 35271311]; RPS23 (BioGRID) [PMID 35271311]; RPS24 (BioGRID) [PMID 35271311]; RPS25 (BioGRID) [PMID 35271311]; RPS26 (BioGRID) [PMID 22863883]; RPS27 (BioGRID) [PMID 22863883]; RPS27L (BioGRID) [PMID 35271311]; RPS28 (BioGRID) [PMID 35271311].
BYSL interacts with RPS3 (IntAct/BioGRID) [PMID 22939629, 26186194, 26344197, 28514442, 33961781, 35271311]; RPS3A (BioGRID) [PMID 35271311]; RPS4X (BioGRID) [PMID 26344197, 35271311]; RPS5 (BioGRID) [PMID 35271311]; RPS6 (IntAct/BioGRID) [PMID 29568061, 34079125, 35271311]; RPS6KA2 (BioGRID) [PMID 31678930]; RPS7 (BioGRID) [PMID 35271311]; RPS8 (BioGRID) [PMID 26344197, 35271311]; RPS9 (BioGRID) [PMID 35271311]; RPSA (BioGRID) [PMID 35271311]; RPSA2 (BioGRID) [PMID 33961781]; RRP12 (IntAct/BioGRID) [PMID 26186194, 28514442, 33961781, 35271311]; RRP1B (IntAct) [PMID 20926688]; RTRAF (BioGRID) [PMID 35271311]; RUBCN (IntAct/BioGRID) [PMID 32296183]; SIRT7 (BioGRID) [PMID 22586326]; SLK (BioGRID) [PMID 35271311]; SLX9 (IntAct/BioGRID) [PMID 26186194, 28514442, 33961781, 35271311]; SMARCA4 (BioGRID) [PMID 26344197]; SMC5 (IntAct) [PMID 36373674]; SMG7 (BioGRID) [PMID 29395067]; SMN1 (IntAct/BioGRID) [PMID 25416956, 30886144, 32296183]; SMN2 (IntAct/BioGRID) [PMID 25416956, 30886144, 32296183]; SMURF1 (BioGRID) [PMID 23184937]; SNRNP70 (BioGRID) [PMID 29802200].
BYSL interacts with SNW1 (IntAct/BioGRID) [PMID 32296183]; SRFBP1 (IntAct/BioGRID) [PMID 26186194, 28514442, 33961781]; SSB (BioGRID) [PMID 35271311]; SSX2IP (IntAct/BioGRID) [PMID 25416956]; STX11 (IntAct/BioGRID) [PMID 25416956, 32296183]; SYNCRIP (BioGRID) [PMID 29395067]; TBC1D26 (BioGRID) [PMID 32296183]; TCP1 (BioGRID) [PMID 35271311]; TEKT1 (IntAct/BioGRID) [PMID 25416956, 30886144]; TFIP11 (IntAct/BioGRID) [PMID 30886144, 32296183]; THAP1 (IntAct/BioGRID) [PMID 25416956, 32296183]; TLE5 (IntAct/BioGRID) [PMID 25416956, 27107012, 32296183]; TMPRSS4 (BioGRID) [PMID 34709727]; TNIP1 (IntAct/BioGRID) [PMID 25416956, 32296183]; TNPO1 (BioGRID) [PMID 26344197]; TNPO2 (BioGRID) [PMID 26344197]; TOP3B (BioGRID) [PMID 29395067, 34709727]; TRAF2 (IntAct/BioGRID) [PMID 30886144, 32296183]; TRAF4 (IntAct/BioGRID) [PMID 21516116, 25416956, 32296183]; TRAK1 (BioGRID) [PMID 32296183]; TRIM14 (IntAct/BioGRID) [PMID 32296183]; TRIM27 (IntAct/BioGRID) [PMID 25416956, 32296183]; TRIM37 (IntAct/BioGRID/HPRD) [PMID 16189514, 25416956, 32296183]; TRIM38 (IntAct/BioGRID) [PMID 32296183]; TRIM41 (IntAct/BioGRID) [PMID 32296183].
BYSL interacts with TRIM54 (IntAct/BioGRID) [PMID 25416956, 32296183]; TRIM55 (IntAct/BioGRID) [PMID 32296183]; TRIM67 (BioGRID) [PMID 36215168]; TRIP6 (IntAct/BioGRID) [PMID 21516116, 25416956]; TRO (IntAct/BioGRID/HPRD) [PMID 9560222]; TROAP (IntAct/DIP/BioGRID/HPRD) [PMID 9560222, 17360433]; TSR1 (IntAct/BioGRID) [PMID 22863883, 26186194, 28514442, 33961781, 35271311]; TSR2 (BioGRID) [PMID 26344197]; TULP3 (BioGRID) [PMID 33187986]; UBE2H (IntAct/BioGRID) [PMID 25416956]; UFL1 (BioGRID) [PMID 32807901]; USH1G (IntAct/BioGRID) [PMID 32296183]; USO1 (BioGRID) [PMID 34133714]; USP16 (BioGRID) [PMID 35271311]; UTP14A (BioGRID) [PMID 26186194, 35271311]; VCAM1 (IntAct/BioGRID) [PMID 19738201, 22623428]; VIM (IntAct/BioGRID) [PMID 32296183]; VPS37B (IntAct/BioGRID) [PMID 25416956, 32296183]; VPS52 (IntAct/BioGRID) [PMID 32296183]; WASF3 (IntAct/BioGRID) [PMID 32296183]; WDR12 (BioGRID) [PMID 26344197]; WDR3 (BioGRID) [PMID 22939629]; WDR5 (BioGRID) [PMID 33022573]; WDR89 (BioGRID) [PMID 26344197]; WTAP (IntAct/BioGRID) [PMID 32296183].
BYSL interacts with XPO1 (BioGRID) [PMID 26673895]; ZBTB14 (IntAct/BioGRID) [PMID 25416956, 32296183]; ZBTB2 (BioGRID) [PMID 33301849]; ZBTB8A (IntAct/BioGRID) [PMID 25416956, 32296183]; ZC2HC1C (IntAct/BioGRID) [PMID 32296183]; ZC3H18 (BioGRID) [PMID 29298432]; ZFP64 (IntAct/BioGRID) [PMID 25416956]; ZMAT5 (IntAct/BioGRID) [PMID 32296183]; ZNF212 (IntAct/BioGRID) [PMID 32296183]; ZNF286A (IntAct/BioGRID) [PMID 32296183]; ZNF330 (BioGRID) [PMID 34079125]; ZNF426 (IntAct/BioGRID) [PMID 32296183]; ZNF436 (IntAct) [PMID 32296183]; ZNF438 (IntAct/BioGRID) [PMID 32296183]; ZNF48 (IntAct/BioGRID) [PMID 32296183]; ZNF581 (IntAct) [PMID 32296183]; ZNF655 (IntAct/BioGRID) [PMID 32296183]; ZNF668 (IntAct/BioGRID) [PMID 32296183]; ZNF71 (IntAct/BioGRID) [PMID 32296183]; ZNF746 (BioGRID) [PMID 25315684]; ZNF774 (IntAct) [PMID 32296183]; ZNF835 (IntAct/BioGRID) [PMID 32296183]; ZRANB1 (IntAct/BioGRID) [PMID 32296183, 35944360]; ZSCAN22 (IntAct/BioGRID) [PMID 32296183].